increased dendritic epidermal T cell number
Mus musculus, Mouse Genome Informatics, Mammalian Phenotype annotations of single-gene genotypes

increase in the number of T cells with dendritic appearance residing in the skin epidermis, usually expressing a canonical gamma-delta T cell receptor and is involved in the regulation of wound healing

Identifier: MP:0013409
Parent terms: is a increased gamma-delta T cell number; is a abnormal dendritic epidermal T cell number

Genes whose perturbation gives this phenotype (1):
- Ttc7 (tetratricopeptide repeat domain 7): Ttc7<fsn>/Ttc7<fsn> PMID:8406628
